# DLCT6b_109, allen brain

Organism: Homo sapiens
Source: Human Reference Atlas ASCT+B tables
Organ: allen brain
References: Siletti, Kimberly et al. 2022. "Transcriptomic diversity of cell types across the adult human brain." bioRxiv. https://doi.org/10.1101/2022.10.12.511898; https://doi.org/10.1101/2022.10.12.511898

Gene markers (5):
- LINC02153 (long independently transcribed non-coding RNA 2153)
- LINC02263 (long independently transcribed non-coding RNA 2263)
- AC114765.1
- RP11-369E15.3
- LINC01821 (long independently transcribed non-coding RNA 1821)

Located in: cerebral cortex
